Organism: Homo sapiens
Source: Gene Ontology annotations
Aspect: biological process
Evidence codes: IEA electronic annotation; ISS sequence or structural similarity

Genes annotated directly (1):
- HIF1A (hypoxia inducible factor 1 subunit alpha): involved in, IEA; ISS PMID:18037992

Further genes annotated to more specific terms (2):
CTSL, MMP12

GO term: elastin metabolic process
The chemical reactions and pathways involving elastin, a glycoprotein which is randomly coiled and crosslinked to form elastic fibers that are found in connective tissue.
Identifier: GO:0051541
Synonyms: elastin metabolism
Parent terms: is a glycoprotein metabolic process
Child terms with annotated genes: elastin catabolic process (2)
